Phoneutria keyserlingii: curated Gene Ontology annotations
Source: UniProt-GOA
Evidence codes: EXP inferred from experiment

extracellular region (cellular component, GO:0005576)
- P84062 (U5-ctenitoxin-Pk1a): located in, EXP PMID:16278100
- P83905 (U2-ctenitoxin-Pk1a): located in, EXP PMID:16278100
- P84013 (U9-ctenitoxin-Pk1a): located in, EXP PMID:16278100
- P84012 (U7-ctenitoxin-Pk1a): located in, EXP PMID:16278100
- P84063 (U5-ctenitoxin-Pk1b): located in, EXP PMID:16278100
